mesenchymal-epithelial cell signaling
Rattus norvegicus, Gene Ontology annotations

Any process that mediates the transfer of information from a mesenchymal cell to an epithelial cell where it is received and interpreted.

Identifier: GO:0060638
Synonyms: mesenchymal-epithelial cell signalling
Parent terms: is a cell-cell signaling
Child terms with annotated genes: positive regulation of dentin-containing tooth bud formation by mesenchymal-epithelial signaling (1); regulation of branching involved in salivary gland morphogenesis by mesenchymal-epithelial signaling (5)
Aspect: biological process
Evidence codes: ISO sequence orthology

Genes annotated directly: acts upstream of or within, ISO (6):
Fgf10 Foxa1 Hoxa5 Tnc Wnt2b Wnt5a

Further genes annotated to more specific terms (5):
Fgf7, Fgfr1, Hgf, Met, Mir875
